Organism: Homo sapiens
Source: miEAA, miRTarBase mature

microRNAs (8):
hsa-miR-24-3p, hsa-miR-30c-5p, hsa-miR-30d-5p, hsa-miR-98-5p, hsa-miR-30e-5p, hsa-miR-30b-5p, hsa-miR-10a-5p, hsa-miR-30a-5p

microRNA set: IQCB1
